# QUINOLINIC ACID

Organism: Homo sapiens
Source: Probes & Drugs

Targets (18):
- TSHR (thyroid stimulating hormone receptor): biochemical pActivity 5.3
- GRIN2C (glutamate ionotropic receptor NMDA type subunit 2C): biochemical pActivity 4.0
- NPSR1 (neuropeptide S receptor 1): biochemical pActivity 6.0
- FBXO3 (F-box protein 3): biochemical pActivity 5.5
- L3MBTL1 (L3MBTL histone methyl-lysine binding protein 1): biochemical pActivity 4.65
- GRIN2A (glutamate ionotropic receptor NMDA type subunit 2A): biochemical pActivity 4.0
- GRIN2B (glutamate ionotropic receptor NMDA type subunit 2B): biochemical pActivity 4.0
- MAPT (microtubule associated protein tau): biochemical pActivity 5.85
- GRIN2D (glutamate ionotropic receptor NMDA type subunit 2D): biochemical pActivity 4.0
- LEF: biochemical pActivity 4.9
- AGER (advanced glycosylation end-product specific receptor): biochemical pActivity 7.37
- GRIN3A (glutamate ionotropic receptor NMDA type subunit 3A): biochemical pActivity 4.0
- GRIN3B (glutamate ionotropic receptor NMDA type subunit 3B): biochemical pActivity 4.0
- BLM (BLM RecQ like helicase): biochemical pActivity 4.0
- KDM4E (lysine demethylase 4E): biochemical pActivity 5.75
- FFP: biochemical pActivity 4.05
- CYP3A4 (cytochrome P450 family 3 subfamily A member 4): biochemical pActivity 5.8
- GRIN1 (glutamate ionotropic receptor NMDA type subunit 1): biochemical pActivity 4.0
